Disease: Kariminejad neurodevelopmental syndrome
Species: Mus musculus
Database: Alliance of Genome Resources disease annotations
Description: An autosomal recessive intellectual developmental disorder characterized by global developmental delay with delayed walking by a few years, speech delay, and impaired intellectual development that has material basis in homozygous mutation in the RBSN gene on chromosome 3p25.
Identifier: DOID:0061158
Synonyms: KAREVS; KARIMINEJAD-REVERSADE NEURODEVELOPMENTAL SYNDROME
Parent terms: is a autosomal recessive intellectual developmental disorder
Evidence codes: IEA electronic annotation

Associated genes (1):
- Rbsn (rabenosyn, RAB effector): implicated via orthology, IEA based on RBSN (Hsa)
